Organism: Gallus gallus
Source: Gene Ontology annotations
Aspect: biological process
Evidence codes: IBA biological aspect of ancestor; IEA electronic annotation

Genes annotated directly (3):
- HOOK3 (hook microtubule tethering protein 3): involved in, IEA
- ARCN1 (archain 1): involved in, IBA
- STK25 (serine/threonine kinase 25): involved in, IEA

Further genes annotated to more specific terms (7):
ARHGAP21, PDCD10, RIPOR1, SLC9A3R1, TBCCD1, UVRAG, YWHAZ

GO term: Golgi localization
Any process in which the Golgi is transported to, and/or maintained in, a specific location within the cell.
Identifier: GO:0051645
Synonyms: establishment and maintenance of Golgi localization; Golgi apparatus localization; Golgi body localization; Golgi localisation
Parent terms: is a organelle localization
Child terms with annotated genes: establishment of Golgi localization (6); maintenance of Golgi location (3)
